Organism: Saccharomyces cerevisiae S288C
Source: Gene Ontology annotations
Aspect: biological process
Evidence codes: EXP inferred from experiment

Genes annotated directly (1):
- GRH1 (Grh1p): involved in, EXP PMID:30356074

GO term: amyloid fibril formation
The generation of amyloid fibrils, insoluble fibrous protein aggregates exhibiting beta sheet structure, from proteins.
Identifier: GO:1990000
Parent terms: is a protein metabolic process; is a supramolecular fiber organization
